# BIOCARTA_PDZS_PATHWAY

Organism: Homo sapiens
Source: MSigDB C2, Enrichment Map gene sets

Genes (12):
ACTA1 ADD1 CASK DLG2 DLG4 GRIN1 GUK1 NCAM1 NRXN3 PCLO SPTAN1 SPTBN1
